Gene set: GOCC_SENESCENCE_ASSOCIATED_HETEROCHROMATIN_FOCUS
Species: Mus musculus
Database: MSigDB 2026.2.Mm, GO cellular component
Description: senescence-associated heterochromatin focus
Exact source: GO:0035985

Members (5):
- Cbx3 (chromobox 3)
- Cdkn2a (cyclin dependent kinase inhibitor 2A)
- Cdkn2b (cyclin dependent kinase inhibitor 2B)
- Hmga1 (high mobility group AT-hook 1)
- Hmga2 (high mobility group AT-hook 2)
